Organism: Homo sapiens
Source: Gene Ontology annotations
Aspect: biological process
Evidence codes: IEA electronic annotation

Genes annotated directly (2):
- NRP1 (neuropilin 1): involved in, IEA
- NRP2 (neuropilin 2): involved in, IEA

GO term: facioacoustic ganglion development
The process whose specific outcome is the progression of an acoustico-facial VII-VIII ganglion complex over time, from its formation to the mature structure.
Identifier: GO:1903375
Synonyms: acoustico-facial VII-VIII ganglion complex development; acousticofacial ganglion development; facio-acoustic ganglion complex VII-VIII development; facio-acoustic ganglion development; facio-acoustic VII-VIII ganglion complex development
Parent terms: is a cranial ganglion development
